GO term: carboxypeptidase activity
Species: Rattus norvegicus
Database: Gene Ontology annotations
Description: Catalysis of the hydrolysis of a single C-terminal amino acid residue from a polypeptide chain.
Identifier: GO:0004180
Parent terms: is a exopeptidase activity
Child terms with annotated genes: metallocarboxypeptidase activity (29); serine-type carboxypeptidase activity (4); cysteine-type carboxypeptidase activity (4)
Aspect: molecular function
Evidence codes: EXP inferred from experiment; IBA biological aspect of ancestor; IDA direct assay; IEA electronic annotation; IMP mutant phenotype; ISO sequence orthology; ISS sequence or structural similarity

Genes annotated directly (15):
- Ctsz (cathepsin Z): enables, IEA; ISO
- Cpb2 (carboxypeptidase B2): enables, IDA PMID:11021404; IEA; ISO
- Ctsa (cathepsin A): enables, IEA; ISO
- Cpe (carboxypeptidase E): enables, IDA PMID:2822027; IEA; ISO
- Folh1 (folate hydrolase 1): enables, IBA; ISO
- Naaladl1 (N-acetylated alpha-linked acidic dipeptidase-like 1): enables, IBA
- Aebp1 (AE binding protein 1): enables, ISO
- Cpa2 (carboxypeptidase A2): enables, ISO
- Naalad2 (N-acetylated alpha-linked acidic dipeptidase 2): enables, IBA; IEA; ISO
- Cndp2 (carnosine dipeptidase 2): enables, ISS; IEA; ISO
- Cpn1 (carboxypeptidase N subunit 1): enables, IDA PMID:11021404; IMP PMID:11299220; IEA; ISO
- Ace2 (angiotensin converting enzyme 2): enables, IDA PMID:22595130; ISO
- Lap3 (leucine aminopeptidase 3): enables, EXP PMID:12675513; IEA
- Cpb1 (carboxypeptidase B1): enables, IDA PMID:16522183; IEA; ISO
- Cpz (carboxypeptidase Z): enables, ISS; ISO

Genes annotated directly: enables, IEA (4):
Cpa3, Cpa4, Cpa6, Prcp

Shown not to apply (4):
- Ace2 : enables, ISO
- Cpxm2 (carboxypeptidase X (M14 family), member 2): enables, ISO
- Cndp1 (carnosine dipeptidase 1): enables, ISO
- Cpxm1 (carboxypeptidase X (M14 family), member 1): enables, ISO

Further genes annotated to more specific terms (21):
- Agbl5 (AGBL carboxypeptidase 5)
- Matcap1 (microtubule associated tyrosine carboxypeptidase 1)
- Cpm (carboxypeptidase M)
- Agtpbp1 (ATP/GTP binding carboxypeptidase 1)
- Scpep1 (serine carboxypeptidase 1)
- Ace (angiotensin I converting enzyme)
- Cpa1 (carboxypeptidase A1)
- Vash2 (vasohibin 2)
- Vash1 (vasohibin 1)
- Ctsl (cathepsin L)
- Mme (membrane metallo-endopeptidase)
- Prep (prolyl endopeptidase)
- Agbl4 (AGBL carboxypeptidase 4)
- Agbl1 (AGBL carboxypeptidase 1)
- Mindy1 (MINDY lysine 48 deubiquitinase 1)
- Cpa5 (carboxypeptidase A5)
- Agbl3 (AGBL carboxypeptidase 3)
- Cpvl (carboxypeptidase, vitellogenic-like)
- Cpd (carboxypeptidase D)
- Mindy2 (MINDY lysine 48 deubiquitinase 2)
- Agbl2 (AGBL carboxypeptidase 2)
